Gene set: PMC8650352-JCB 202012097 DataS1.xlsx-VHL KD proteinGroups-Gene Names AR
Species: Homo sapiens
Database: Enrichr library Rummagene transcription factors
Study: PMC8650352
Set type: gene sets mined from supplementary tables of open-access papers
Resource: https://rummagene.com/

Genes (1925):
RPL21, RPL6, DOCK1, TMED4, CACNA2D2, YES1, NME1, PFKP, EHBP1L1, TMEM33, TTC21B, TNIP2, TMEM44, COPA, RRM1, STX8, SHKBP1, STAT5B, NDRG3, LAMTOR1, PDCD10, UAP1, EFTUD2, EDIL3, PTPRG,
SUSD5, KIF2C, ERC1, PSMC6, THADA, TTC27, ATXN10, HSPB1, EEF1A2, AGL, DHX36, SLC7A5, NAPG, SCLT1, ACAP1, PSMF1, MELTF, SSBP1, ALDH9A1, STX3, SLC5A6, EEF1E1, HYCC1, SLC44A1, CAND1,
FYN, SPAG5, VAC14, GAPDH, EPRS1, POLR1B, SEC23B, EPB41L5, KRT16, CDSN, PEPD, STMN1, EFR3B, MTMR14, WASF2, ZDHHC8, AP2A2, SLC1A5, GJA1, PRDX6, OTUB1, PTPRK, PARP1, UCHL5, LRCH2,
KRT5, TSPAN3, USP9X, TP53BP2, TKT, AIFM1, PLEKHF2, DESI1, HSPH1, LMAN2, VAMP2, SMC4, PFKM, ANKRD50, HNRNPF, EIF3F, VBP1, FARSB, SEPTIN9, AFDN, CRK, XPOT, GSN, SRI, PLXNB2,
LSR, MIS18A, BCAP31, SNX2, KRT6A, PELI1, MTR, UBE2L3, SLC44A2, GTPBP1, USP10, UFD1, KIF14, TMOD3, NCKIPSD, SLC9A1, TANC2, ARHGDIA, SCFD1, GJC1, ATP6V1A, EIF3K, ANXA3, TBCE, SPC24,
RFTN1, RTRAF, NHERF1, MMS19, TRIP6, PLTP, PGD, STIP1, DDHD1, LZTS2, PDIA6, PTPN23, MAPK1IP1L, ATP1B3, PLCG2, LRRC8C, EIF3M, EXOC8, PRPS1, BOLA2, GPI, HECW2, DNAAF5, PDLIM5, MPI,
RPS9, PGAM4, CTSG, EPB41, TRIM28, TXNRD1, SLC26A6, SNF8, PLD2, NEMF, ELOC, SF3B3, PACSIN3, PRPS2, GLTP, ATP2A2, LATS1, EXOSC3, KARS1, PGM1, YWHAB, KIF7, TOM1L1, SNX18, TGM3,
IMPDH2, TOP1, WDR48, CNDP2, NCAPG, FLRT3, KCTD12, RAC1, PPP1CC, MSN, NAPA, RPS12, THOP1, KIDINS220, STXBP4, UTRN, PSMB1, GNA11, GDI2, CHMP1B, PSMA6, SLC6A15, SFPQ, ETF1, PPP1R9B,
PTGFRN, SGTA, GUK1, NEDD4L, RDX, EPB41L3, TXN, ILK, PPP1R10, PSMD3, CHP1, DNAJC7, RAB10, RPL38, SLC2A1, RPL5, LYPLAL1, MRPS7, ALDH18A1, VCP, GNG12, MAPK1, CTPS1, ANXA6, RPL7,
RNF126, SLC12A2, FASN, NCKAP1, ADGRL3, NXF1, SURF4, PODXL, GNAI2, STK24, BROX, LAMP1, FMNL2, ATP10B, CCNB1, TM9SF2, CKB, CSK, RPSA, BTN2A2, RAB13, RSU1, AKT1, KRT80, EXOC6B,
SEC24C, WDR36, LYPLA1, TRAFD1, TAB2, CEP135, NUDT21, SERBP1, RPS7, SRSF7, NHSL3, ANKIB1, MCAM, CST6, TRIM27, TBC1D15, GLMN, SLC19A2, ATP6V1B2, NEDD8, H2BC26, OSGEP, NTMT1, HNRNPA1, RAC3,
NCCRP1, DIAPH3, GNA14, VPS52, STX2, RAE1, SRP68, RPL17, EXOC4, CSPG4, TJP2, IQGAP1, CTNND1, TNIP1, CYFIP1, RPLP1, MAP4K4, CNOT4, PRMT5, HSP90AA1, CD44, SIPA1L2, SHPK, GGH, PIK3R2,
CADPS, ACTB, ARVCF, EHBP1, CDC37, RAB39A, VPS28, COPB2, NUDT16, MAPRE1, NISCH, PPP1R14B, TALDO1, CORO7, PCMT1, MCM5, SEPTIN6, SNX17, SH3GL1, ROR1, RHOC, BID, BLMH, PLCB3, ARPC1A,
ALDH7A1, GLIPR2, GMPS, CTTN, CTNNB1, NUP93, EZR, ABCB1, S100A9, CSNK1G3, RAB5B, ENO1, PSMC2, GSDMA, SLC16A1, RPL32, NECAP2, RHEB, ALDOA, PDAP1, MPO, SACK1D, HSP90B1, TNRC6A, LYN,
CRKL, CDC42BPA, EPB41L1, RELL1, PDCD6, STK10, ITGB5, ALCAM, ECI1, GOT1, CSNK1A1, RACK1, ERBIN, STXBP2, MARCHF7, FIGNL1, HAL, ALMS1, ARRB2, OCRL, IPO11, RNF31, GCN1, TRIP10, STAT3,
ATOH1, GNAL, STMN2, HDDC2, CNOT1, HBS1L, GLO1, PLXNA1, NRAS, ACACA, ARPC4, PDIA4, KIFAP3, PGAM1, SNAP23, UBE2L5, OGT, USO1, COL18A1, NUP62, STXBP1, OSBPL11, LRPPRC, PDCD2L, TARDBP,
MFGE8, STOM, PFDN2, KRT9, ZC3HAV1L, KRT18, PJA1, MDH1, SMS, GPC4, NCK2, KIF4A, SMG5, PDLIM1, STX12, SFXN1, IGF2R, UNC13B, TCP1, PDZD11, MAT2A, DLG3, HRAS, RAB6D, VARS1,
NUP155, RAI14, UCK2, CUL7, CLIC4, CASP14, ACO2, FTL, PTPRU, HSPA1L, TANC1, EXOSC4, PROC, TAGLN2, UBASH3B, GNB4, CALCOCO2, EIF3A, SNRPB2, TFCP2, RAB8A, SLC20A1, CNN3, SEC22B, LNX2,
GPSM2, UBE3A, ELANE, AP3B1, ABCC4, MTHFS, PAN3, TPI1, UCHL3, RAB21, UBXN1, SHC1, DDX20, VTI1B, TNRC6B, RPL12, DNAJC5, AAAS, HGS, VPS29, PSMA3, RAP1BL, ACP1, MPDU1, FSCN1,
NUMB, MAP3K7, RPL18A, NQO2, STK3, GPX1, SLC38A1, MYH9, RPL9, RASA2, ANKRD13A, BZW2, RTCB, RBBP7, CARMIL1, CAPN2, CALR, KLHL22, NDFIP2, DUSP9, RPL13, KIF21B, NXN, MARK3, SHISA2,
RPL18, DDX18, FABP5, ROCK1, LPAR1, ERH, NSFL1C, PAX1, PPAT, GAK, LAP3, DIP2C, IQGAP3, RANGRF, NCS1, PLXNA2, AKR1B1, COPE, ECHS1, TAX1BP1, BTN2A3P, MAP3K6, PREP, CDK2, STK11IP,
PPP2R2A, HAX1, ENAH, PSMA4, P4HB, VPS37C, DBN1, CD276, PDE8A, RPL4, PSMA2, ULBP1, NUP88, GNPNAT1, HNRNPC, VAT1, QTRT1, PHGDH, RPL26L1, CASK, RPS20, SPR, OSBP, AHNAK, CORO1C,
TUFM, ITGA2, TBCD, NT5C, RAD23B, COMMD3, NUP107, NUP35, USP14, TSG101, PABPC4, LIN7A, IPO7, RNF103-CHMP3, CAPZB, SLC3A2, KRT4, NCDN, ARF6, NHERF2, PEBP1, ACTR1A, DDAH1, PRKAR2A, SMC3,
CSTB, TBK1, KPRP, MPP1, NUP37, CNOT12, XRCC6, PTPN14, EIF3B, HYOU1, CC2D1A, RPL30, SNX5, IGSF3, ITGA6, ANAPC5, AARS1, TRIM47, CKAP5, MAGEE1, PHACTR4, ELP6, MACROH2A1, CNOT9, TPT1,
AGO3, IRAK1, CC2D1B, YWHAG, PSMD14, GNG5B, ATP1A3, PPIA, GAMT, EFR3A, NANS, RAP1A, AMOTL2, TMX1, PRNP, NIBAN2, ZYX, DNAJB1, RIPOR1, CDC42, RNPEP, PEX1, KRAS, PIK3R4, TTI1,
SBDS, NUP188, DAG1, NPC1, PTTG1IP, TPBG, ANXA7, PLAA, PPP1R13L, EIF4A1, WWP1, NDRG1, SMURF2, TPT1P8, DSC2, NOTCH1, ECPAS, LRRC40, COPZ1, HDLBP, TCAF1, SDCBP, NBR1, MTHFD1, RARS1,
NPEPPS, PSPH, AK6, EHD3, PITHD1, RPS14, LDHB, YIF1B, DSG1, CSDE1, LTV1, EIF4A2, CNNM4, SH3GLB1, TF, WDR54, DST, PLXNA4, CSNK2A2, ARL8B, PLS3, TSPAN18, IARS1, GPN1, PIK3R1,
TRIM9, RPL14, RPAP1, SDHA, TRIP4, RPS19, HECTD1, CD9, SOD2, POF1B, CUL5, SRC, GRK6, BDH2, CMPK1, RANBP1, CA2, METTL13, NOTCH2, RAB3GAP1, ACTR2, USP7, KIFBP, GOLGA7, SLC25A11,
KRT17, ARHGEF39, AMER1, PCDH9, IMMT, ACLY, PLSCR1, EIF4G2, DRG2, MAD2L1, PPP1CA, CCT4, LRRC8A, LOXHD1, DPH2, GNAQ, TTK, RICTOR, PROSER2, CDC123, MTOR, GANAB, PELP1, HSP90AB1, BUB3,
TRIP12, LDHA, ITGA4, PPP2R5D, CD81, DCXR, WASL, TUBB, PAK4, UBP1, ARHGAP5, MERTK, RADIL, PEX5, POLA2, KLHL13, CNTN1, HNRNPM, CACNA2D1, IRS4, RPS5, KRT2, H2AC4, N4BP1, TOP3B,
HSPA14, TGFBI, MCC, SEPTIN8, SAV1, HSD17B10, NOTCH3, TSPAN7, CAD, COPB1, RPL28, CAPZA1, PYCR3, ADSS2, EXOC6, CAT, FDPS, DNAJA2, LHFPL2, DCTN2, POLR1C, ARL8A, ANXA5, PFKL, IGSF8,
RAB3GAP2, IFT172, FLVCR1, CCDC88A, PSD3, KRT23, GNB1, RBM14, TSPAN6, IPO5, PCBP1, VPS51, ITGA1, CHMP2B, GOT2, CORO1B, PHB1, VCL, RAP1B, CAP1, RPIA, TUBA1C, HNRNPH3, CCT6A, UACA,
GLRX3, AP2M1, TTF2, MYO1B, MOB1B, AK2, KHSRP, USP24, GSTO1, UBAP2L, SEC13, MIF, HNRNPA2B1, ESD, KCNJ10, HINT3, NMD3, NUP58, NRP1, MARCKSL1, IPO9, TSPAN9, DVL3, OBSL1, HEATR6,
MID1, PTGES3, GPM6A, ECE1, RAB35, ENTR1, SNX3, ARPC2, BZW1, DHFR, CSPG5, AP2B1, SNX6, ARCN1, SLC26A2, SEC23A, ELMO2, SBSN, CAPNS1, CD151, HRNR, USP5, ACTBL2, MDH2, BAG2,
GSTZ1, DHFR2, PPP6R1, CTNNAL1, PLK1, TAB3, TUBGCP6, DNM2, VPS37B, PSMA7, FLII, SLC6A9, EIF3G, CFL2, CACHD1, MVB12B, GLI3, HSPA5, YWHAH, CTSD, PSEN1, NECTIN2, CPNE8, LARP1, FLNB,
ANKS1A, LRCH3, SRM, FAM171A2, DMD, GNAS, GARRE1, RHOB, NAXE, EIF3I, PSMC1, RUVBL2, RPL26, MIB1, PARK7, AHSA1, RPS18, DHPS, VPS25, RPL24, CLDND1, EPHA4, TAOK2, VPS35, PRKAR1A,
BAIAP2L1, ACTG1, ZC3HAV1, RAB5A, STAM, KRT1, ZNF326, AP1B1, WASHC5, NOC4L, SPATA2L, RAP2B, PSMB2, AGTRAP, TIAL1, NUDT5, XRCC5, PDLIM7, CALD1, IDE, POLR2B, NACA, EPS15L1, ARMC6, IQGAP2,
RPL15, DDX17, ALPL, ANO6, APRT, FH, SLC39A6, HEBP1, CEP55, DLG1, WRNIP1, DARS1, PLCD3, CTNNA1, EIF3E, CCDC22, ARV1, MCM3, RO60, SEC16A, RAP1GDS1, MYO1D, DTYMK, TARBP1, RHOA,
RASAL2, SEPTIN11, ITGA5, UFC1, INTS2, PSAT1, FLOT2, HMBS, NPM1, EPS8, ITCH, TNPO3, PFN1, MYO18A, SERPINF1, RTN4, ANAPC10, CAPN7, FHL1, INTS7, RAP2C, MTAP, ALB, BICD2, XPO7,
FTSJ1, SLC31A1, TUBGCP2, DSC1, APH1A, ECM1, YARS1, DNMBP, LUZP1, MLF2, GGA1, RTN3, PRTN3, VCAN, MICALL1, SLC12A7, RPS11, RABGGTB, ADGRL2, MYO1C, MON2, DCTPP1, MAP2K7, ARL6IP1, DAPK1,
DNPH1, DIRAS1, MAP4K5, CAPZA2, KLHL9, PSMB7, PPA1, F11R, UBE2O, PAICS, GLA, STK4, VPS4A, TRAPPC4, LIN7C, ROCK2, CTNNA2, ETFB, TRAF6, ITFG1, ACTN1, TNPO2, SOD1, ABI2, ILF2,
PPFIA1, ABI1, LSM12, APPL1, RAB7A, STX4, TRAPPC3, DDB1, CD109, ATP1A1, HSPD1, PSMC3, MAPRE2, DDAH2, TJP1, ADAM9, TARS1, NDUFS3, FLNC, PKN3, TPM3, ATP2B1, AGFG1, CCHCR1, S100A8,
CUL1, HSD17B4, CIB1, HEBP2, NCAM1, XPNPEP1, ABCE1, ATIC, REXO2, KCTD3, PGLS, RPL27A, SLC39A14, DSP, FABP5P3, KPNA6, RPL7A, DPP9, CD47, HSP90B2P, WASF1, RPS3, CIP2A, WDR1, MARCKS,
SEC24B, ADI1, ARHGEF1, FARP2, SLC4A2, TPP2, VTA1, EDC4, SLC43A1, SHCBP1, HSPA9, ACTN4, PSMA5, PLCG1, RPS25, SACK1H, KRT6B, RPS13, PCBP2, TEX10, TGM5, PACSIN2, NUP54, DLD, CBS,
DBNL, SPTBN1, VAMP7, DNM3, VANGL1, ARL4C, ADRM1, SLC7A1, SLC38A2, RAB3D, KRT27, IGF2BP1, XPO1, AGO2, IPO4, DYNC1H1, TRAP1, BRAT1, PEF1, EPS15, SPATA2, DSC3, PMVK, RBM14-RBM4, PSMD2,
GNB2, ACO1, SLC19A1, JUP, RPS4X, SEH1L, DOCK7, BCL2L12, CIT, HEATR1, NUP98, ARRDC1, RNH1, KHNYN, CHUK, PSMG1, POLR2E, KIF23, RTN4RL2, ABL2, SON, SLC6A16, TFRC, MINK1, USP25,
DCAF7, PSMB3, SLC25A5, CEP192, DHX15, AIRE, WDR6, TMED10, STXBP3, RPTOR, MRI1, MCM7, EXOC2, CYFIP2, MVB12A, GSR, EIF3L, NTPCR, CNP, PYCR2, AP2A1, ACSL4, TSPAN14, FAH, UBE2V2,
EXOSC5, NEDD4, ASCC2, PTPRA, USPL1, SMC2, RAB14, RAB1A, UBAP1, MOXD1, TMEM237, CUL3, GRHPR, ARL3, FAM171A1, ADD1, PTK7, MPP2, HSPA4, CCDC50, GIPC1, SBF1, COG2, AIDA, CDC6,
TPD52L2, CSRP2, TRIM23, PPP1R12A, AP1S1, SIK3, GDI1, RPL8, ABHD14B, DUT, CPNE3, ROBO1, SF3B1, COPS6, EIF4E2, PODXL2, KRT6C, WARS1, PSMB5, RHOQ, MATR3, TTC7B, RPN1, CCDC8, GRB10,
NUP43, PSMC4, SLC7A6, AASDHPPT, NAP1L4, PLCH1, TMED9, SERINC1, NUP85, LTA4H, ELP2, EEF1G, ATP2B4, KIF5B, FAF1, HNRNPA1L3, PPP6C, SLC6A8, HOOK1, TRIM32, DIP2B, LLGL1, TPM4, KATNAL2, CLTC,
AKT3, SH3BP4, CYRIB, DUSP3, ARL15, CCT8, VAV2, LYZ, GALK1, GYS1, CBFB, PRDX3, PRMT1, TNIK, ALDOC, DDX1, PHB2, BSG, NAA50, PRKAA1, CSE1L, HPS6, KRT78, ITSN1, PPP2R1A,
SNTB2, PTPN13, ATP5F1A, PDIA3, BLVRA, CLUH, IQSEC1, CANX, ANXA11, AP5B1, ULBP2, TRIP13, ECD, CNNM2, PSMB6, PAFAH1B3, IKBKG, BOLA2B, GIT1, CMTM7, CCT6B, GPRIN1, KNTC1, SPTBN2, SLC23A2,
CCT2, POLR2C, KLRG2, CAB39, PSMD4, CEP164, PA2G4, NUDC, ATP6V0D1, CCNYL2, ACTR3, SLC20A2, GMPPA, EIF5, CHMP4BP1, LGALS7, FBXO7, SHOC2, DCTN1, UBQLN2, CPNE1, MPP7, MYO10, M6PR, PSMD11,
LTF, RAB8B, TSN, RPL23, FIBP, RND3, SCAMP3, SNX9, ACAT2, KLHL21, SYNGR2, PRDX2, TUBGCP4, CS, OSTF1, KIAA1671, AKR1A1, ABRACL, SYPL1, PPP4C, BAIAP2, NDFIP1, CDK1, RAB6A, SAMD4B,
PAFAH1B2, ATG9A, OCLN, VPS4B, BCR, IST1, RRAS, XPO5, RACGAP1, RPL11, MACF1, TBC1D10B, SPAST, ILF3, RP2, RAB5C, ACY1, SLC6A6, MTERF1, RAB9A, PGM2, MAGED1, GRPEL1, TGM1, GSTM3,
EIF6, ASCC3, TBKBP1, UBA5, SLPI, SEC24A, COTL1, SLC8A1, HNRNPCL4, PVR, KRT84, SIRT2, HNRNPA1L2, RPL10A, PKP4, CACYBP, AGO1, FANCG, TMEM9, CHMP6, GNAI1, PTPRF, CARS1, GPHN, KIRREL1,
YWHAE, TNPO1, ALDH16A1, STX7, RAB18, MITD1, COPG1, CAPN15, CPSF3, PDCD6IP, RPS6KA3, AGPS, ARF4, PTK2, ITGB6, PRDX4, CNOT10, PI4KA, DNAJC12, TWF1, POLR2G, HEATR5B, CEP85, SEPTIN7, HPRT1,
TLN1, PSMD13, PITPNB, RNF114, TMED2, VPS16, IGF1R, SCAMP4, BUB1, DDI2, AHCYL1, MRPL13, PSMB4, STUB1, TAOK1, LYPLA2, EIF4B, WDCP, TBCA, RPL36, VPS37A, BTN2A1, MAPK3, ADH5, ITGAV,
CDC42BPB, BAG5, PSMD1, EPN1, PSMC5, MYO1E, ZW10, RAB31, SPART, IDH1, GLUL, RPAP3, DSTN, XPO6, TBC1D9B, EHD4, CCNYL3, RHOG, MCTS1, SSB, GGCT, HSP90AA4P, SCARB2, RAB23, RPL13A,
FLOT1, COPS3, HSPE1, RPS8, SLC29A1, ZNRF1, AZGP1, PTPN11, AKT2, RPS3A, UBA1, PGRMC1, AMOT, WWP2, SPAG9, GGA3, SCRIB, RANGAP1, MARK2, STIL, UPF1, CLDN12, RPL22, YRDC, RAB6B,
RPS6, MYH14, ATRN, SIK2, TOM1, DIS3, EIF2B2, APEH, AK1, HSPA4L, WDR77, PSMD10, RAB22A, SLK, KPNA1, TMEM109, KIF4B, TFG, EPHA7, PARP4, FLNA, CHMP3, WDR62, REPS1, PIN1,
SMURF1, RPL29, SLIT2, DNAJB6, USP6NL, HUWE1, SLC4A7, MYADM, UBQLN1, ZDHHC5, OAT, OLA1, PNP, KPNA2, SH3KBP1, NPTN, ABCC1, RAB12, PCDH7, GAPVD1, NXF2B, PHLDB3, REL, QDPR, NUCLEOLIN,
PHF23, CDH2, TRIM37, BAG3, PRKAA2, SPC25, GIPC2, ATP6V0A1, ANKFY1, GPSM1, FKBP4, SLC1A4, NDC1, THOC3, DAAM1, CHMP2A, SMG7, TIA1, ITGB1, SNX27, TYK2, RAB4A, LRIG1, RALB, CCT3,
COMMD9, SLC7A2, LRRC57, UMPS, ARPC1B, DPP3, ATP5F1B, SLC39A10, YWHAZ, SRSF3, YOD1, CNNM3, PDHB, ERBB2, DHX9, KRT14, PLP2, ACOT7, TGFBR1, SCAMP2, KIF2A, FKBP1A, HPS5, JAK1, RAB34,
SIAH1, GRB2, RAB6C, DPH6, RBM4, PALM2AKAP2, RPL19, EFNB1, EEF2, RPS23, XPO4, FARSA, CD2AP, HNRNPK, ARF5, GSS, ADSL, EXOC1, HNRNPCL1, HIP1, NAP1L1, DSG2, FLG2, KRT77, UNC45A,
ENOPH1, CCDC124, PKN2, DPYSL2, FTH1, PSMD12, INCENP, INPPL1, GNG5, RRAS2, H2AC8, PPFIBP1, NEK9, TIPRL, CDK6, LIMA1, PLEKHB2, TAB1, HMGCS1, PSMA1, GNA13, HSPA8, RNF115, GIGYF2, TARS2,
EPHB2, LGALS7B, PRKDC, GPM6B, PFAS, TCERG1, RPL34, APC, CNOT3, NAE1, SNTB1, NSF, ARPC3, UBE2K, RAP2A, DIAPH1, AURKB, ABCF2, EXOC5, EVA1B, SASS6, TBCB, ASNS, SCYL2, ARL6,
USP54, NCSTN, ERP29, BAX, GART, DRG1, CD55, ELP1, NXF2, ARHGAP39, SQSTM1, HNRNPH1, EIF4G1, NHLRC2, RFC2, PKM, SMPDL3B, CYLD, IPO8, KPNB1, ANAPC4, ACD, ATP11C, USP13, TRAPPC8,
SLC7A11, HARS1, METTL26, HNRNPU, JAM3, NUP133, PSMD5, RPS10, KPNA3, NAMPT, BUB1B, PRKCI, LRRC47, SYNCRIP, GINS2, RPSA2, SMC1A, NUP214, XRN1, RPL23A, PCNA, RBBP4, EPHA2, GNAI3, NF2,
PUM1, SSR3, DIP2A, GINS4, IDH3A, CLIC1, NEO1, HNRNPCL2, NPLOC4, RPL27, RAB2B, MAGED2, IFT27, YWHAQ, PAFAH1B1, CCNY, HEATR5A, TENM3, TBC1D4, KRT13, CD99, OBI1, CD59, CCNYL1, NUP205,
DVL2, SERINC5, VIM, CHMP5, PIP4K2C, CCT5, PPP3CA, SND1, VPS33A, ANLN, TTC4, PICALM, RELA, LIMD1, METTL5, EIF4E, ATM, EPB41L2, PPP1CB, SCARB1, CBR1, EFCAB7, PTPRJ, STAMBP, ISOC1,
RPS16, ANXA1, FKBP1C, PNPO, GAB1, APBB1, NARS1, ABCF2-H2BK1, EIF5B, CDC20, PIP4K2A, AZI2, MYO6, STK26, PPIB, RAB2A, CFL1, CLINT1, DENR, NME7, CNOT2, ENPP1, NUBP2, ATP1B1, RAN,
PRDX1, PYGL, HNRNPAB, SLC1A3, MYH10, ADAM10, KRT8, RUVBL1, DENND6A, CEMIP2, RPS2, RPS17, MAPKAP1, G6PD, SPRYD7, SKP1, HSP90AB3P, CHMP1A, PPP5C, PIK3C2B, EEF1D, HIP1R, DDX6, SUGT1, FERMT2,
NCAPD2, TTYH2, EIF2B3, YKT6, ATP13A3, ULBP3, SDK2, PSMD7, TELO2, STRAP, FARP1, SEC24D, NONO, PGK1, CDC50A, CASP3, SACK1C, DNAJA1, WDR91, ANAPC1, CARM1, PRC1, EXOC7, CSNK2B, PHKA1,
MEMO1, CENPE, IFNGR1, PLEKHA5, SHMT2, SLITRK5, MED20, SPTAN1, SEPTIN10, RPS24, AP1G1, ALDH1A2, PKP2, PLEKHG4, DYNC1LI1, COPS7A, MEAK7, CD63, PPP1R7, RPS15A, PLS1, KPNA4, KIF20A, CADM1, KRT15,
EHD1, KRT10, MPZL1, SERINC3, AKAP12, PDE12, VPS26A, RALA, TK1, CXADR, CHMP4B, EGFR, CHORDC1, CCT7, PSMD6, TBC1D10A, EIF3H, GLOD4, LRRC1, GSTP1, TYMS, HNRNPR, CDK4, ESYT1, AHCY,
CMTM6, PKN1, CAPN1, PYGB, TTLL12, UNC5B, NAA15, UBE2S, SLC35F2, DYNC1I2, FAM234A, UBE2M, EIF3D, SLC16A10, ARG1, TMEM200B, PAN2, NUP160, FERMT1, RPL3, VAMP3, TOLLIP, UCHL1, GATD1, CPD
